Organism: Bos taurus
Source: Gene Ontology annotations
Aspect: cellular component
Evidence codes: IBA biological aspect of ancestor; IEA electronic annotation; ISS sequence or structural similarity

Genes annotated directly (4):
- APC2 (APC regulator of WNT signaling pathway 2): colocalizes with, IEA
- KPTN: colocalizes with, IEA
- MYO1A (myosin IA): part of, ISS
- PDLIM4 (PDZ and LIM domain 4): part of, IBA; IEA

Genes annotated directly: part of, IBA (7):
- A0A3Q1LTD7
- LDB3 (LIM domain binding 3)
- PDLIM1 (PDZ and LIM domain 1)
- PDLIM2 (PDZ and LIM domain 2)
- PDLIM3 (PDZ and LIM domain 3)
- PDLIM7 (PDZ and LIM domain 7)
- SPECC1L (sperm antigen with calponin homology and coiled-coil domains 1 like)

Genes annotated directly: part of, IEA (6):
- ACTG1
- BLOC1S6 (biogenesis of lysosomal organelles complex 1 subunit 6)
- MYO18B (myosin XVIIIB)
- MYO3A (myosin IIIA)
- MYO6 (myosin VI)
- NCKAP1 (NCK associated protein 1)

GO term: filamentous actin
A two-stranded helical polymer of the protein actin.
Identifier: GO:0031941
Synonyms: F-actin
Parent terms: is a protein-containing complex; part of actin filament
